HCC827 Nuclear N3 30609389
Homo sapiens, Enrichr library SubCell BarCode

Set type: proteins located in a subcellular compartment
Resource: http://www.subcellbarcode.org/

Genes (246):
AATF ABCC8 ABT1 ADAR AEN AHCTF1 ARID2 ATAD2 ATAD2B ATAD5 BAZ1B BAZ2A BAZ2B BCORL1 BIRC5 BMS1 BRD1 BRD7 BRIX1 C19orf47 CBX8 CCDC137 CCDC86 CDC40 CDCA7L
CDCA8 CDK2AP1 CEBPZ CENPC CENPI CENPN CENPO CENPP CENPQ CENPT CENPU CENPV CENPW CHAF1A CHD2 CHTOP DCAF13 DDX10 DDX18 DDX21 DDX27 DDX50 DDX51 DDX52 DDX54
DDX56 DKC1 DNMT3B DNTTIP2 DOT1L EBNA1BP2 ESF1 FBL FCF1 FSAF1 FTSJ3 FYTTD1 GAR1 GMCL1 GNL2 GNL3 GTPBP4 H1-0 H1-2 H1-3 H1-5 H2AX H2BC26 HEATR1 HMGN4
HNRNPA1 HNRNPA2B1 HNRNPA3 HNRNPC HNRNPCL1 HNRNPDL HNRNPH3 HNRNPL HNRNPR INCENP INO80 ISG20L2 KAT6A KNOP1 KRI1 KRR1 LAS1L LCOR MACROH2A1 MAFG MAFK MATR3 MBD1 MECP2 MEN1
MIS18BP1 MKI67 MPHOSPH10 MPND MTF2 MYBBP1A NAT10 NEMP1 NGDN NHP2 NIFK NIP7 NKRF NOC2L NOC3L NOC4L NOL10 NOL11 NOL6 NOL7 NOL8 NOL9 NOP10 NOP14 NOP2
NOP53 NOP56 NOP58 NSA2 NUP160 NUP205 NUP210 NVL ORC1 PAK1IP1 PBRM1 PDCD11 PES1 PHF10 PHF2 PHIP PINX1 PNN POLR1H POM121 POM121C PPAN PPHLN1 PPM1D PUM3
PWP2 PWWP2A RALY RALYL RBM19 RBM28 RBM34 RBM45 RBMX RCL1 REXO4 RLF RMP64 RNPS1 RPF1 RPF2 RPL7L1 RPS19BP1 RRP1 RRP12 RRP15 RRP1B RRP36 RRP7A RRP8
RRS1 RSF1 RSL1D1 RSL24D1 SAFB SAFB2 SAP18 SCAF1 SLTM SNU13 SON SP110 SRFBP1 SRSF7 SRSF9 STRBP SUGP2 SUN1 SURF6 SUV39H1 SUV39H2 SYF2 SYNE2 TASOR TBL3
TEX10 TFAP2C TMEM201 TOP2A TOP2B TOR1AIP1 TRA2B TRPC1 TTF1 UBN1 URB1 URB2 USP36 UTP11 UTP14A UTP15 UTP18 UTP20 UTP3 UTP4 WDR18 WDR3 WDR36 WDR43 WDR46
WDR74 WDR75 XPC ZBTB38 ZBTB4 ZC3H11A ZC3H14 ZC3H3 ZCCHC7 ZFR ZFX ZMYND11 ZNF202 ZNF263 ZNF280C ZNF326 ZNF397 ZNF462 ZNF512 ZNF557 ZNF646
